heparan sulfate proteoglycan binding
Xenopus tropicalis, Gene Ontology annotations

Binding to a heparan sulfate proteoglycan, any proteoglycan containing heparan sulfate as the glycosaminoglycan carbohydrate unit.

Identifier: GO:0043395
Parent terms: is a proteoglycan binding
Aspect: molecular function
Evidence codes: ISS sequence or structural similarity

Genes annotated directly (1):
- mdk (midkine): enables, ISS
